Organism: Rattus norvegicus
Source: miEAA, GO Annotations indirect mature

microRNAs (3):
- rno-miR-29b-3p
- rno-miR-29a-3p
- rno-miR-29c-3p

microRNA set: negative regulation of cargo loading into COPII-coated vesicle (GO:1901303)
